EDA
Homo sapiens, miEAA, NPInter mature

microRNAs (11):
hsa-miR-1246, hsa-miR-140-3p, hsa-miR-185-3p, hsa-miR-340-5p, hsa-miR-34a-3p, hsa-miR-410-3p, hsa-miR-4254, hsa-miR-4306, hsa-miR-4644, hsa-miR-548c-3p, hsa-miR-578
